# histone H2AS1 kinase activity (GO:0044024)

Organism: Homo sapiens
Source: miEAA, GO Annotations indirect mature

microRNAs (93):
- hsa-miR-4510
- hsa-miR-539-3p
- hsa-miR-122-5p
- hsa-miR-5584-5p
- hsa-miR-24-3p
- hsa-miR-519c-3p
- hsa-miR-130a-3p
- hsa-miR-153-3p
- hsa-miR-4437
- hsa-miR-526b-3p
- hsa-miR-6133
- hsa-miR-448
- hsa-miR-142-5p
- hsa-miR-3680-3p
- hsa-miR-195-3p
- hsa-miR-106a-3p
- hsa-miR-5698
- hsa-miR-18a-5p
- hsa-miR-6504-3p
- hsa-miR-4295
- hsa-miR-106a-5p
- hsa-miR-6130
- hsa-miR-4663
- hsa-miR-4423-5p
- hsa-miR-6499-3p
- hsa-miR-367-5p
- hsa-miR-6822-5p
- hsa-miR-548ah-5p
- hsa-miR-4430
- hsa-miR-3135b
- hsa-miR-4446-5p
- hsa-miR-335-3p
- hsa-miR-3652
- hsa-miR-4635
- hsa-miR-19a-3p
- hsa-miR-450b-5p
- hsa-miR-454-3p
- hsa-miR-93-5p
- hsa-miR-6129
- hsa-miR-20a-5p
- hsa-miR-129-5p
- hsa-miR-526b-5p
- hsa-miR-519a-3p
- hsa-miR-301a-3p
- hsa-miR-27a-3p
- hsa-miR-744-3p
- hsa-miR-1267
- hsa-miR-4735-3p
- hsa-miR-128-3p
- hsa-miR-101-3p
- hsa-miR-3609
- hsa-miR-148a-3p
- hsa-miR-301b-3p
- hsa-miR-5590-3p
- hsa-miR-3650
- hsa-miR-18b-5p
- hsa-miR-143-5p
- hsa-miR-507
- hsa-miR-3666
- hsa-miR-135a-3p
- hsa-miR-6127
- hsa-miR-106b-5p
- hsa-miR-4796-3p
- hsa-miR-16-2-3p
- hsa-miR-5088-5p
- hsa-miR-5586-3p
- hsa-miR-7160-5p
- hsa-miR-4282
- hsa-miR-9500
- hsa-miR-340-5p
- hsa-miR-6083
- hsa-miR-504-3p
- hsa-miR-20b-5p
- hsa-miR-3126-5p
- hsa-miR-4728-3p
- hsa-miR-557
- hsa-miR-6501-5p
- hsa-miR-485-3p
- hsa-miR-130b-3p
- hsa-miR-6875-5p
- hsa-miR-5003-3p
- hsa-miR-17-5p
- hsa-miR-6834-5p
- hsa-miR-548m
- hsa-miR-1-5p
- hsa-miR-519b-3p
- hsa-miR-519d-3p
- hsa-miR-376c-3p
- hsa-miR-6750-5p
- hsa-miR-8077
- hsa-miR-664a-3p
- hsa-miR-548n
- hsa-miR-744-5p
